Organism: Caenorhabditis elegans
Source: WormEnrichr library GO Biological Process AutoRIF Predicted zscore
Set type: genes predicted for the term from their co-expression with genes already linked to it

Genes (200):
aakg-1, afd-1, agef-1, ajm-1, alg-1, ama-1, apl-1, ark-1, atf-2, atgp-1, attf-3, atx-2, B0198.3, B0353.1, B0511.12, bam-2, blmp-1, bris-1, C06B8.7, C11E4.6, cbp-1, cdap-2, cdh-1, cdh-3, cdh-5,
cdh-9, chc-1, che-3, chts-1, clec-78, col-76, crb-1, csk-1, csnk-1, daf-2, ddr-1, ddr-2, deb-1, dep-1, dex-1, dip-2, dlg-1, dnbp-1, dys-1, egl-19, egl-27, egl-30, egl-44, egl-46, ego-2,
emb-9, enpl-1, ephx-1, etr-1, exc-7, F07C6.4, F10G8.8, F14B8.5, F26A10.2, F26F12.3, F39C12.1, F43B10.1, F52G3.1, fdgt-1, fhod-1, fln-2, fmil-1, frl-1, frm-2, frm-7, fzr-1, gap-3, gbf-1, gck-4, gei-8,
gid-2, gldi-9, gpb-1, grdn-1, hbl-1, hda-4, hecd-1, hgap-2, hlb-1, hmr-1, hpo-11, hum-4, jac-1, jmjd-3.1, K09F5.6, ketn-1, larp-1, lat-1, ldb-1, let-2, let-526, let-711, let-765, lim-8, lin-17,
lin-59, lst-6, M01B12.4, M03C11.3, magi-1, max-2, mig-38, mig-6, mrck-1, mtm-10, nab-1, nhl-2, nhr-119, nlr-1, osg-1, pac-1, pad-1, par-1, pezo-1, phkb-1, pis-1, pld-1, plx-1, plx-2, pqn-20,
pqn-41, pqn-80, pqn-87, ptp-1, ptp-3, ptr-25, R03H10.2, rbc-1, rbc-2, rga-2, rga-9, rhgf-3, rig-1, rin-1, rle-1, rpm-1, sam-10, sax-7, sec-16A.1, sec-16A.2, sel-2, set-16, set-19, shn-1, sma-1,
sma-9, smp-1, snrp-200, spc-1, ssl-1, sup-37, syd-2, syg-1, syg-2, T24B8.7, tag-278, ten-1, tftc-1, tln-1, tmc-2, toca-1, tol-1, tsct-2, tsg-101, ttx-1, tub-2, unc-116, unc-16, unc-33, unc-44,
unc-53, unc-68, unc-70, unc-73, unc-83, vab-1, vab-10, vgln-1, vps-50, W03G11.4, W06H8.6, wdr-62, wnk-1, xrn-1, Y39G10AR.11, Y43F8C.3, Y50D7A.8, Y64G10A.7, Y75B8A.13, Y75B8A.6, zag-1, zfh-2, zfp-1, ZK287.1, zoo-1

Gene list: actin filament capping (GO:0051693)
